URM1 (Saccharomyces cerevisiae): relations recorded in curated interaction databases

URM1 interacts with NAB2 (BioGRID) [PMID 19840948]; SLF1 (BioGRID) [PMID 22271760]; SSA1 (IntAct) [PMID 19536198].